Organism: Homo sapiens
Source: Harmonizome dataset GO Biological Process Annotations 2023
Set type: biological process
Association: gene-biological process associations from curated gene annotations
Measurement: association by literature curation

Genes (19):
- GDPD1 (glycerophosphodiester phosphodiesterase domain containing 1)
- ABHD12 (abhydrolase domain containing 12, lysophospholipase)
- PLA2G4A (phospholipase A2 group IVA)
- SMPD4 (sphingomyelin phosphodiesterase 4)
- PLA2G4C (phospholipase A2 group IVC)
- GPCPD1 (glycerophosphocholine phosphodiesterase 1)
- PLA2G4F (phospholipase A2 group IVF)
- MGLL (monoglyceride lipase)
- GDPD3 (glycerophosphodiester phosphodiesterase domain containing 3)
- PLA2G4E (phospholipase A2 group IVE)
- LYPLA2 (lysophospholipase 2)
- ENPP6 (ectonucleotide pyrophosphatase/phosphodiesterase 6)
- ABHD6 (abhydrolase domain containing 6, acylglycerol lipase)
- GDE1 (glycerophosphodiester phosphodiesterase 1)
- PLA2G4B (phospholipase A2 group IVB)
- PLA2G4D (phospholipase A2 group IVD)
- ABHD2 (abhydrolase domain containing 2, acylglycerol lipase)
- PNPLA6 (patatin like domain 6, lysophospholipase)
- PRDX6 (peroxiredoxin 6)

Set: glycerolipid catabolic process
The chemical reactions and pathways resulting in the breakdown of glycerolipids, any lipid with a glycerol backbone. (Gene Ontology, GO_0046503)
Link: http://amigo.geneontology.org/amigo/term/GO_0046503
